Organism: Gallus gallus
Source: miRDB v6.0
Method: targets predicted by MirTarget, scored from 50 to 100; a score above 80 is most likely real

Predicted targets, score 80 to 90 (37):
RASGRF2 GALNT11 ONECUT2 SLC35G1 GDNF LOC421690 VSTM2A ZRANB3 SLC9A9 COL19A1 CREBL2 CACNG5 SLC45A4 IPO5 TMEM245 RNF144B LMO3 FOXO3 STEEP1 LAPTM4B CSF3R LYRM2 PIM3 NFIB CDYL2
TRMT6 TNPO1 WDFY1 SENP7 GPR6 BRICD5 TAFA5 IPCEF1 ACTBL2 SIMC1 NUP210 ZBTB24

Predicted targets, score 90 to 100 (14):
HKDC1 DDX5 KCNJ6 MAPK4 NPSR1 COPS3 DUSP19 PLEKHA5 CHST13 FBXW8 HSF2BP TECPR2 GLIS3 AAED1

Transcript models since retired from RefSeq, score 80 or more (52):
- XM_001233229
- XM_004934483
- XM_004937965
- XM_004939624
- XM_004940450
- XM_004943729
- XM_004944983
- XM_015275811
- XM_015275812
- XM_015275814
- XM_015277531
- XM_015277532
- XM_015280077
- XM_015280079
- XM_015280081
- XM_015280082
- XM_015281234
- XM_015283631
- XM_015284687
- XM_015284688
- XM_015284689
- XM_015284690
- XM_015284806
- XM_015291870
- XM_015291876
- XM_015291883
- XM_015291886
- XM_015291892
- XM_015291896
- XM_015291903
- XM_015291907
- XM_015291912
- XM_015291913
- XM_015291924
- XM_015291932
- XM_015291936
- XM_015291953
- XM_015291960
- XM_015291980
- XM_015291988
- XM_015293882
- XM_015293884
- XM_015293885
- XM_015294467
- XM_015297109
- XM_015297124
- XM_015299238
- XM_015300025
- XM_015300825
- XM_015301230
- XM_416410
- XM_421376

microRNA: gga-miR-12276-3p
